Cell type: LRL_321, allen brain
Species: Homo sapiens
Database: Human Reference Atlas ASCT+B tables
Located in: pons
Organ: allen brain
References: Siletti, Kimberly et al. 2022. "Transcriptomic diversity of cell types across the adult human brain." bioRxiv. https://doi.org/10.1101/2022.10.12.511898; https://doi.org/10.1101/2022.10.12.511898

Gene markers (4):
ADGRL4, LINC01798, RP11-649A16.1, VEPH1
